Structure: prealar apophysis
Species: Drosophila melanogaster
Database: Alliance of Genome Resources curated wild-type expression
Description: Small protuberance from the mesopleura at the anterior base of the wing hinge.
Identifier: FBbt:00004610
Synonyms: pleural apophysis
Parent terms: is a apophysis; part of anepisternum

Genes expressed here (1):
- Ten-m (Tenascin major): (wandering third instar larval stage, immunohistochemistry) PMID:9142491
